Organism: Homo sapiens
Source: TransmiR v3, ChIP-seq

Level 1: binding at a predicted promoter (3):
hsa-mir-6883 hsa-mir-12136 hsa-mir-4999

Level 2: binding at a promoter supported by high-throughput data (12):
- hsa-mir-301a
- hsa-mir-3162
- hsa-mir-3940
- hsa-mir-4485
- hsa-mir-454
- hsa-mir-4748
- hsa-mir-5088
- hsa-mir-638
- hsa-mir-648
- hsa-mir-6723
- hsa-mir-6793
- hsa-mir-6799

Transcription factor: BARX1 (BARX homeobox 1)
